microRNA set: Crlf2
Species: Mus musculus
Database: miEAA, miRTarBase mature

microRNAs (1):
- mmu-miR-758-3p
